Organism: Xenopus laevis
Source: Gene Ontology annotations
Aspect: biological process
Evidence codes: ISS sequence or structural similarity

Genes annotated directly (2):
- tcf21.L (transcription factor 21 L homeolog): acts upstream of or within, ISS
- lhx1.L (LIM homeobox 1 L homeolog): acts upstream of or within, ISS

Further genes annotated to more specific terms (2):
fgf1.L, gdnf.L

GO term: ureteric bud development
The process whose specific outcome is the progression of the ureteric bud over time, from its formation to the mature structure.
Identifier: GO:0001657
Parent terms: is a mesonephric tubule development
Child terms with annotated genes: ureteric bud morphogenesis (3)
